thiosulfate transport
Candida albicans SC5314, Gene Ontology annotations

The directed movement of thiosulfate into, out of or within a cell, or between cells, by means of some agent such as a transporter or pore.

Identifier: GO:0015709
Synonyms: thiosulphate transport
Parent terms: is a inorganic anion transport; is a sulfur compound transport
Aspect: biological process
Evidence codes: IBA biological aspect of ancestor

Genes annotated directly (1):
- CAALFM_C603390WA (uncharacterized protein): involved in, IBA
